Set: Human rhinovirus B79 1B
Species: Homo sapiens
Database: Enrichr library Virus-Host PPI P-HIPSTer 2020
Set type: human proteins that interact, or are predicted to interact, with a virus or viral protein
Resource: http://phipster.org/

Genes (32):
- APP (amyloid beta precursor protein)
- ATM (ATM serine/threonine kinase)
- BAG3 (BAG cochaperone 3)
- C4BPA (complement component 4 binding protein alpha)
- CD101 (CD101 molecule)
- CD46 (CD46 molecule)
- CD55 (CD55 molecule (Cromer blood group))
- CD8A (CD8 subunit alpha)
- CFHR4 (complement factor H related 4)
- CSMD3 (CUB and Sushi multiple domains 3)
- CSNK2A1 (casein kinase 2 alpha 1)
- ELAVL1 (ELAV like RNA binding protein 1)
- ESR1 (estrogen receptor 1)
- FN1 (fibronectin 1)
- GRB2 (growth factor receptor bound protein 2)
- ICAM1 (intercellular adhesion molecule 1)
- IGSF3 (immunoglobulin superfamily member 3)
- LAMA2 (laminin subunit alpha 2)
- NPM1 (nucleophosmin 1)
- SELP (selectin P)
- SFN (stratifin)
- SRC (SRC proto-oncogene, non-receptor tyrosine kinase)
- STAT1 (signal transducer and activator of transcription 1)
- STAT3 (signal transducer and activator of transcription 3)
- SVEP1 (sushi, von Willebrand factor type A, EGF and pentraxin domain containing 1)
- TIMD4 (T cell immunoglobulin and mucin domain containing 4)
- YWHAB (tyrosine 3-monooxygenase/tryptophan 5-monooxygenase activation protein beta)
- YWHAE (tyrosine 3-monooxygenase/tryptophan 5-monooxygenase activation protein epsilon)
- YWHAG (tyrosine 3-monooxygenase/tryptophan 5-monooxygenase activation protein gamma)
- YWHAH (tyrosine 3-monooxygenase/tryptophan 5-monooxygenase activation protein eta)
- YWHAQ (tyrosine 3-monooxygenase/tryptophan 5-monooxygenase activation protein theta)
- YWHAZ (tyrosine 3-monooxygenase/tryptophan 5-monooxygenase activation protein zeta)
